Disease: leucine-sensitive hypoglycemia of infancy
Species: Homo sapiens
Database: Alliance of Genome Resources disease annotations
Description: An amino acid metabolic disorder characterized by development of hypoglycemia after high-protein feedings or leucine infusion that has material basis in heterozygous mutation in the SUR1 gene on chromosome 11p15.1.
Identifier: DOID:0112262
Synonyms: leucine-induced hypoglycemia; LIH
Parent terms: is a autosomal dominant disease; is a amino acid metabolic disorder; is a hypoglycemia
Evidence codes: IAGP association of genotype and phenotype

Associated genes (1):
- ABCC8 (ATP binding cassette subfamily C member 8): implicated, IAGP
